HYKK (Homo sapiens): relations recorded in curated interaction databases

HYKK interacts with DDB2 (IntAct/BioGRID) [PMID 30021884]; EIF3B (IntAct/BioGRID) [PMID 30021884]; GMCL1 (IntAct/BioGRID) [PMID 25416956, 32296183]; GYPA (BioGRID) [PMID 33961781]; HNRNPL (BioGRID) [PMID 28611215]; LAGE3 (IntAct/BioGRID) [PMID 32296183, 33961781]; OSGEP (IntAct/BioGRID) [PMID 26186194, 28514442, 33961781]; TRIP6 (IntAct/BioGRID) [PMID 25416956].